# exosomal secretion

Organism: Gallus gallus
Source: Gene Ontology annotations
Aspect: biological process
Evidence codes: IEA electronic annotation

The process whereby a membrane-bounded vesicle is released into the extracellular region by fusion of the limiting endosomal membrane of a multivesicular body with the plasma membrane.

Genes annotated directly (2):
- COPS5 (COP9 signalosome subunit 5): involved in, IEA
- RAB11A (RAB11A, member RAS oncogene family): involved in, IEA

Identifier: GO:1990182
Synonyms: exosomal secretory pathway; extracellular vesicular exosome secretion; multi-vesicular body fusion with plasma membrane; secretion of exosome
Parent terms: is a exocytosis; is a establishment of vesicle localization; part of extracellular exosome biogenesis
